Organism: Mus musculus
Source: miEAA, miRTarBase mature

microRNAs (4):
mmu-miR-3089-5p, mmu-miR-5106, mmu-miR-1901, mmu-miR-742-3p

microRNA set: Nudt5
